nucleotide-excision repair (GO:0006289)
Caenorhabditis elegans, WormEnrichr library GO Biological Process 2018

Set type: genes annotated to a Gene Ontology biological process

Genes (21):
brc-1 com-1 ddb-1 dog-1 fcd-2 gtf-2H2C gtf-2H3 gtf-2H4 hus-1 lig-4 mrt-1 mrt-2 pold-1 pole-1 rpa-1 rpb-9 xpa-1 xpb-1 xpc-1 xpd-1 xpf-1
